Organism: Homo sapiens
Source: Harmonizome dataset GO Molecular Function Annotations 2023
Set type: molecular function
Association: gene-molecular function associations from curated gene annotations
Measurement: association by literature curation

Genes (106):
- PKD2L1 (polycystin 2 like 1, transient receptor potential cation channel)
- HCN1 (hyperpolarization activated cyclic nucleotide gated potassium channel 1)
- ABCC8 (ATP binding cassette subfamily C member 8)
- SLC24A5 (solute carrier family 24 member 5)
- KCNA2 (potassium voltage-gated channel subfamily A member 2)
- KCNK17 (potassium two pore domain channel subfamily K member 17)
- CACNA1E (calcium voltage-gated channel subunit alpha1 E)
- TRPA1 (transient receptor potential cation channel subfamily A member 1)
- TMEM38A (transmembrane protein 38A)
- KCNU1 (potassium calcium-activated channel subfamily U member 1)
- ASIC3 (acid sensing ion channel subunit 3)
- PANX1 (pannexin 1)
- SEC61A1 (SEC61 translocon subunit alpha 1)
- TRPC1 (transient receptor potential cation channel subfamily C member 1)
- PKD1L1 (polycystin 1 like 1, transient receptor potential channel interacting)
- TRPM3 (transient receptor potential cation channel subfamily M member 3)
- KCNQ4 (potassium voltage-gated channel subfamily Q member 4)
- KCNC4 (potassium voltage-gated channel subfamily C member 4)
- MCOLN3 (mucolipin TRP cation channel 3)
- P2RX1 (purinergic receptor P2X 1)
- TMCO1 (transmembrane and coiled-coil domains 1)
- NALCN (sodium leak channel, non-selective)
- TRPV5 (transient receptor potential cation channel subfamily V member 5)
- HVCN1 (hydrogen voltage gated channel 1)
- PIEZO1 (piezo type mechanosensitive ion channel component 1 (Er blood group))
- TRPM5 (transient receptor potential cation channel subfamily M member 5)
- MCOLN1 (mucolipin TRP cation channel 1)
- TRPM6 (transient receptor potential cation channel subfamily M member 6)
- KCNK16 (potassium two pore domain channel subfamily K member 16)
- RYR1 (ryanodine receptor 1)
- KCNN4 (potassium calcium-activated channel subfamily N member 4)
- TRPV1 (transient receptor potential cation channel subfamily V member 1)
- UNC80 (unc-80 subunit of NALCN channel complex)
- TMEM38B (transmembrane protein 38B)
- SLC24A2 (solute carrier family 24 member 2)
- TRPC3 (transient receptor potential cation channel subfamily C member 3)
- TRPV3 (transient receptor potential cation channel subfamily V member 3)
- KCNK7 (potassium two pore domain channel subfamily K member 7)
- SLC4A11 (solute carrier family 4 member 11)
- TRPC4AP (transient receptor potential cation channel subfamily C member 4 associated protein)
- TRPV6 (transient receptor potential cation channel subfamily V member 6)
- ANXA2P2 (annexin A2 pseudogene 2)
- TRPC5 (transient receptor potential cation channel subfamily C member 5)
- SCNN1G (sodium channel epithelial 1 subunit gamma)
- TPCN2 (two pore segment channel 2)
- ABCC9 (ATP binding cassette subfamily C member 9)
- ANO1 (anoctamin 1)
- AQP1 (aquaporin 1 (Colton blood group))
- ANO6 (anoctamin 6)
- ANXA6 (annexin A6)
- TRPM7 (transient receptor potential cation channel subfamily M member 7)
- TMEM63C (transmembrane protein 63C)
- MCOLN2 (mucolipin TRP cation channel 2)
- CUL5 (cullin 5)
- CALHM2 (calcium homeostasis modulator family member 2)
- ORAI1 (ORAI calcium release-activated calcium modulator 1)
- CLU (clusterin)
- KCNK3 (potassium two pore domain channel subfamily K member 3)
- CALHM1 (calcium homeostasis modulator 1)
- CACNA1D (calcium voltage-gated channel subunit alpha1 D)
- PKD2 (polycystin 2, transient receptor potential cation channel)
- ANO10 (anoctamin 10)
- OTOP3 (otopetrin 3)
- KCNK5 (potassium two pore domain channel subfamily K member 5)
- TRPM8 (transient receptor potential cation channel subfamily M member 8)
- SLC24A1 (solute carrier family 24 member 1)
- KCNF1 (potassium voltage-gated channel modifier subfamily F member 1)
- TRPC4 (transient receptor potential cation channel subfamily C member 4)
- MCU (mitochondrial calcium uniporter)
- KCNG1 (potassium voltage-gated channel modifier subfamily G member 1)
- CALHM6 (calcium homeostasis modulator family member 6)
- TRPM2 (transient receptor potential cation channel subfamily M member 2)
- ANXA2 (annexin A2)
- OTOP1 (otopetrin 1)
- PKD2L2 (polycystin 2 like 2, transient receptor potential cation channel)
- KCNK9 (potassium two pore domain channel subfamily K member 9)
- CALHM5 (calcium homeostasis modulator family member 5)
- KCNK4 (potassium two pore domain channel subfamily K member 4)
- KCNK1 (potassium two pore domain channel subfamily K member 1)
- TMEM63B (transmembrane protein 63B)
- SLC24A4 (solute carrier family 24 member 4)
- OTOP2 (otopetrin 2)
- PIEZO2 (piezo type mechanosensitive ion channel component 2)
- GRIN3B (glutamate ionotropic receptor NMDA type subunit 3B)
- TRPM1 (transient receptor potential cation channel subfamily M member 1)
- KCNA1 (potassium voltage-gated channel subfamily A member 1)
- CACNB2 (calcium voltage-gated channel auxiliary subunit beta 2)
- CALHM3 (calcium homeostasis modulator 3)
- RYR2 (ryanodine receptor 2)
- TRPC6 (transient receptor potential cation channel subfamily C member 6)
- PSEN1 (presenilin 1)
- PKD1 (polycystin 1, transient receptor potential channel interacting)
- TRPV4 (transient receptor potential cation channel subfamily V member 4)
- TMEM63A (transmembrane protein 63A)
- PKD1L2 (polycystin 1 like 2 (gene/pseudogene))
- TRPV2 (transient receptor potential cation channel subfamily V member 2)
- CALHM4 (calcium homeostasis modulator family member 4)
- SLC24A3 (solute carrier family 24 member 3)
- NOX5 (NADPH oxidase 5)
- TMEM175 (transmembrane protein 175)
- PKDREJ (polycystin family receptor for egg jelly)
- CHRNA7 (cholinergic receptor nicotinic alpha 7 subunit)
- PKD1L3 (polycystin 1 like 3, transient receptor potential channel interacting)
- TRPM4 (transient receptor potential cation channel subfamily M member 4)
- KCNK10 (potassium two pore domain channel subfamily K member 10)
- GRIN1 (glutamate ionotropic receptor NMDA type subunit 1)

Set: monoatomic cation channel activity
Catalysis of the energy-independent passage of cations across a lipid bilayer down a concentration gradient. (Gene Ontology, GO_0005261)
Link: http://amigo.geneontology.org/amigo/term/GO:0005261
